# Narrow vertebral interpedicular distance

Organism: Homo sapiens
Source: DisGeNET, all sources
Class: Finding

Score 0.1 to 0.3 (6):
LTBP3 PDE4D PRKAR1A RMRP CHST3 DDRGK1

UMLS: C1832598
